Organism: Rattus norvegicus
Source: Gene Ontology annotations
Aspect: biological process
Evidence codes: ISO sequence orthology

Genes annotated directly (1):
- Wnt4 (Wnt family member 4): involved in, ISO

GO term: positive regulation of cortisol biosynthetic process
Any process that activates or increases the frequency, rate or extent of cortisol biosynthetic process.
Identifier: GO:2000066
Synonyms: positive regulation of cortisol biosynthesis; positive regulation of cortisol formation; positive regulation of cortisol synthesis
Parent terms: is a positive regulation of glucocorticoid biosynthetic process; is a positive regulation of alcohol biosynthetic process; is a regulation of cortisol biosynthetic process
Regulates: positively regulates cortisol biosynthetic process
